slow-twitch skeletal muscle fiber contraction
Xenopus tropicalis, Gene Ontology annotations

A process in which force is generated within slow-twitch skeletal muscle tissue, resulting in a change in muscle geometry. Force generation involves a chemo-mechanical energy conversion step that is carried out by the actin/myosin complex activity, which generates force through ATP hydrolysis. The slow-twitch skeletal muscle is characterized by slow time parameters, low force development and resistance to fatigue.

Identifier: GO:0031444
Synonyms: slow-twitch skeletal muscle fibre contraction
Parent terms: is a twitch skeletal muscle contraction
Aspect: biological process
Evidence codes: IBA biological aspect of ancestor

Genes annotated directly (1):
- tnnt1 (troponin T1, slow skeletal type): involved in, IBA
